tertiary granule membrane (GO:0070821)
Homo sapiens, miEAA, GO Annotations indirect mature

microRNAs (927):
hsa-miR-4516, hsa-miR-544a, hsa-miR-6809-3p, hsa-miR-4680-3p, hsa-miR-1226-3p, hsa-miR-19a-5p, hsa-miR-644a, hsa-miR-125a-5p, hsa-miR-197-3p, hsa-miR-3125, hsa-miR-214-3p, hsa-miR-373-5p, hsa-miR-375-3p, hsa-miR-3123, hsa-miR-3180, hsa-miR-4695-5p, hsa-miR-3977, hsa-miR-6742-3p, hsa-miR-4436b-5p, hsa-miR-6869-5p, hsa-miR-16-5p, hsa-miR-4708-5p, hsa-miR-141-5p, hsa-miR-548a-3p, hsa-miR-4729,
hsa-miR-7854-3p, hsa-miR-5681b, hsa-miR-4700-3p, hsa-miR-6804-5p, hsa-miR-944, hsa-miR-5003-3p, hsa-miR-656-3p, hsa-miR-6811-5p, hsa-miR-101-3p, hsa-miR-3121-3p, hsa-miR-892c-5p, hsa-miR-519c-5p, hsa-miR-3165, hsa-miR-409-5p, hsa-miR-7109-3p, hsa-miR-548x-3p, hsa-miR-6799-5p, hsa-miR-5582-3p, hsa-miR-6878-3p, hsa-miR-548ay-5p, hsa-miR-5702, hsa-miR-1248, hsa-miR-328-3p, hsa-miR-6755-3p, hsa-miR-5197-3p,
hsa-miR-6731-3p, hsa-miR-92a-3p, hsa-miR-4455, hsa-miR-7-5p, hsa-miR-708-3p, hsa-miR-642b-3p, hsa-miR-640, hsa-miR-30c-2-3p, hsa-miR-4524b-5p, hsa-miR-106a-5p, hsa-miR-383-3p, hsa-miR-1251-5p, hsa-miR-548w, hsa-miR-22-3p, hsa-miR-526b-3p, hsa-miR-185-5p, hsa-let-7a-2-3p, hsa-miR-500a-5p, hsa-miR-19b-3p, hsa-miR-4485-5p, hsa-miR-4452, hsa-miR-612, hsa-miR-6086, hsa-miR-877-5p, hsa-miR-5685,
hsa-miR-6811-3p, hsa-miR-548b-3p, hsa-miR-6129, hsa-miR-548f-3p, hsa-miR-6832-3p, hsa-miR-19a-3p, hsa-miR-5692b, hsa-miR-1278, hsa-miR-296-3p, hsa-miR-455-5p, hsa-miR-3925-3p, hsa-miR-217-5p, hsa-miR-3190-5p, hsa-miR-6892-3p, hsa-miR-1255a, hsa-miR-29a-3p, hsa-miR-3941, hsa-miR-142-5p, hsa-miR-635, hsa-miR-641, hsa-miR-4647, hsa-miR-301b-3p, hsa-miR-4755-5p, hsa-miR-4779, hsa-miR-4524a-3p,
hsa-miR-6831-5p, hsa-miR-548bb-5p, hsa-miR-1253, hsa-miR-6864-3p, hsa-miR-4514, hsa-miR-4421, hsa-miR-296-5p, hsa-miR-658, hsa-miR-6777-3p, hsa-miR-8054, hsa-miR-548ag, hsa-miR-23b-3p, hsa-miR-27b-5p, hsa-miR-6774-5p, hsa-miR-7156-3p, hsa-miR-301a-5p, hsa-miR-371b-5p, hsa-miR-548d-5p, hsa-miR-548ar-5p, hsa-miR-4774-5p, hsa-miR-4671-5p, hsa-miR-4263, hsa-miR-525-5p, hsa-miR-1233-5p, hsa-miR-6845-3p,
hsa-miR-4747-5p, hsa-miR-148b-3p, hsa-miR-1236-3p, hsa-miR-25-5p, hsa-miR-183-3p, hsa-miR-922, hsa-miR-6839-5p, hsa-miR-874-5p, hsa-miR-4735-5p, hsa-miR-8485, hsa-miR-6769b-3p, hsa-miR-4301, hsa-miR-3659, hsa-miR-6821-5p, hsa-miR-199b-5p, hsa-miR-548u, hsa-miR-3116, hsa-miR-548c-5p, hsa-miR-6127, hsa-miR-17-5p, hsa-miR-6788-3p, hsa-miR-8073, hsa-miR-6728-3p, hsa-miR-877-3p, hsa-miR-5006-3p,
hsa-miR-367-3p, hsa-miR-3919, hsa-let-7g-3p, hsa-miR-523-5p, hsa-miR-5684, hsa-miR-4418, hsa-miR-125a-3p, hsa-miR-6757-5p, hsa-miR-100-3p, hsa-miR-582-5p, hsa-miR-4441, hsa-miR-4640-3p, hsa-miR-140-5p, hsa-miR-1277-5p, hsa-miR-744-5p, hsa-miR-4284, hsa-miR-20b-3p, hsa-miR-4795-5p, hsa-miR-6873-3p, hsa-miR-499a-3p, hsa-miR-5588-3p, hsa-miR-6499-3p, hsa-miR-625-3p, hsa-miR-570-5p, hsa-miR-151a-5p,
hsa-miR-4722-5p, hsa-miR-1915-3p, hsa-miR-1249-5p, hsa-miR-548ae-5p, hsa-miR-4716-5p, hsa-miR-4490, hsa-miR-34a-5p, hsa-miR-6734-3p, hsa-miR-4433a-3p, hsa-miR-6738-5p, hsa-miR-3934-5p, hsa-miR-6829-3p, hsa-miR-155-5p, hsa-miR-548j-3p, hsa-miR-1908-3p, hsa-miR-6887-3p, hsa-miR-596, hsa-miR-6788-5p, hsa-miR-3664-3p, hsa-miR-4739, hsa-miR-3187-5p, hsa-miR-3927-3p, hsa-miR-15a-5p, hsa-miR-10b-3p, hsa-miR-4286,
hsa-miR-548l, hsa-miR-6514-3p, hsa-miR-6878-5p, hsa-miR-5698, hsa-miR-495-3p, hsa-miR-411-5p, hsa-miR-107, hsa-miR-1200, hsa-miR-5699-3p, hsa-miR-4752, hsa-miR-1-3p, hsa-miR-4719, hsa-miR-1304-5p, hsa-miR-4757-5p, hsa-miR-3908, hsa-miR-4699-5p, hsa-miR-519e-5p, hsa-miR-6807-3p, hsa-miR-3661, hsa-miR-6500-3p, hsa-miR-4302, hsa-miR-4703-5p, hsa-miR-301a-3p, hsa-miR-25-3p, hsa-miR-1179,
hsa-miR-363-3p, hsa-miR-606, hsa-miR-3650, hsa-miR-1199-3p, hsa-miR-6758-5p, hsa-miR-27a-3p, hsa-miR-3662, hsa-miR-6764-5p, hsa-miR-6817-3p, hsa-miR-6819-3p, hsa-miR-548h-3p, hsa-miR-138-1-3p, hsa-miR-4289, hsa-miR-374b-5p, hsa-miR-513a-5p, hsa-miR-1281, hsa-miR-8084, hsa-miR-365b-3p, hsa-miR-2115-5p, hsa-miR-484, hsa-miR-659-3p, hsa-miR-4685-3p, hsa-miR-3117-5p, hsa-miR-23a-5p, hsa-miR-548z,
hsa-miR-8055, hsa-miR-3685, hsa-miR-3135b, hsa-miR-5002-5p, hsa-miR-1203, hsa-miR-6511b-3p, hsa-miR-670-3p, hsa-miR-590-3p, hsa-miR-1264, hsa-miR-6511a-3p, hsa-miR-3074-5p, hsa-miR-1825, hsa-miR-514a-3p, hsa-miR-512-3p, hsa-miR-4777-5p, hsa-miR-650, hsa-miR-516b-3p, hsa-miR-30a-5p, hsa-miR-103a-2-5p, hsa-miR-3646, hsa-miR-4756-5p, hsa-miR-6790-3p, hsa-miR-527, hsa-miR-1287-5p, hsa-miR-2355-5p,
hsa-miR-3121-5p, hsa-miR-937-5p, hsa-miR-6083, hsa-miR-3692-3p, hsa-miR-3529-3p, hsa-miR-548ah-5p, hsa-miR-3612, hsa-miR-1252-3p, hsa-miR-6867-3p, hsa-miR-508-5p, hsa-miR-4692, hsa-miR-130a-3p, hsa-miR-6847-3p, hsa-miR-6133, hsa-miR-3689b-3p, hsa-miR-455-3p, hsa-miR-335-3p, hsa-miR-6833-5p, hsa-miR-423-3p, hsa-miR-2114-5p, hsa-miR-511-3p, hsa-miR-615-3p, hsa-miR-548i, hsa-miR-27a-5p, hsa-miR-1972,
hsa-miR-543, hsa-miR-4485-3p, hsa-miR-6830-5p, hsa-miR-4638-5p, hsa-miR-603, hsa-miR-526a-5p, hsa-miR-548t-3p, hsa-miR-3689d, hsa-miR-1909-5p, hsa-miR-548bb-3p, hsa-miR-766-3p, hsa-let-7b-5p, hsa-miR-27b-3p, hsa-miR-487a-3p, hsa-miR-1343-3p, hsa-miR-1976, hsa-miR-6838-5p, hsa-miR-545-3p, hsa-miR-4769-5p, hsa-miR-548as-3p, hsa-miR-128-3p, hsa-miR-6823-5p, hsa-miR-6877-3p, hsa-miR-548o-5p, hsa-miR-516a-3p,
hsa-miR-493-5p, hsa-miR-495-5p, hsa-miR-6808-5p, hsa-miR-103a-3p, hsa-miR-2276-3p, hsa-miR-10a-5p, hsa-miR-548j-5p, hsa-miR-29b-2-5p, hsa-miR-4266, hsa-miR-6766-5p, hsa-miR-3157-5p, hsa-miR-6783-5p, hsa-miR-6756-3p, hsa-miR-3074-3p, hsa-miR-5187-5p, hsa-miR-4454, hsa-miR-1266-3p, hsa-miR-3916, hsa-miR-548as-5p, hsa-miR-629-3p, hsa-miR-298, hsa-miR-4768-5p, hsa-miR-122-5p, hsa-miR-1827, hsa-miR-141-3p,
hsa-miR-340-3p, hsa-miR-642a-5p, hsa-miR-26b-5p, hsa-miR-559, hsa-miR-588, hsa-miR-4733-5p, hsa-miR-3912-5p, hsa-miR-520g-5p, hsa-miR-339-5p, hsa-miR-136-5p, hsa-miR-548aq-5p, hsa-miR-548az-3p, hsa-miR-3925-5p, hsa-miR-122-3p, hsa-miR-4270, hsa-miR-3190-3p, hsa-miR-4509, hsa-miR-513b-3p, hsa-miR-1283, hsa-miR-510-5p, hsa-miR-6727-3p, hsa-miR-3184-5p, hsa-miR-384, hsa-miR-378a-5p, hsa-miR-876-3p,
hsa-miR-6516-5p, hsa-miR-6769a-3p, hsa-miR-5571-3p, hsa-miR-1255b-2-3p, hsa-miR-2113, hsa-miR-20a-5p, hsa-miR-6883-5p, hsa-miR-519a-5p, hsa-miR-100-5p, hsa-let-7a-5p, hsa-miR-3137, hsa-miR-515-5p, hsa-miR-548av-5p, hsa-miR-609, hsa-miR-6509-3p, hsa-miR-3065-5p, hsa-miR-573, hsa-miR-3173-3p, hsa-miR-95-5p, hsa-miR-3166, hsa-miR-4468, hsa-miR-6077, hsa-miR-7975, hsa-miR-32-5p, hsa-miR-300,
hsa-miR-1247-3p, hsa-miR-7847-3p, hsa-miR-6753-5p, hsa-miR-5585-3p, hsa-miR-5007-5p, hsa-miR-3976, hsa-miR-7851-3p, hsa-miR-154-3p, hsa-miR-4658, hsa-miR-4708-3p, hsa-miR-548am-3p, hsa-miR-181b-3p, hsa-miR-4728-5p, hsa-miR-6859-3p, hsa-miR-182-5p, hsa-miR-6734-5p, hsa-miR-149-5p, hsa-miR-490-3p, hsa-miR-3907, hsa-miR-487b-5p, hsa-miR-3620-3p, hsa-miR-509-5p, hsa-miR-7155-3p, hsa-miR-4775, hsa-miR-3663-5p,
hsa-miR-3920, hsa-miR-6833-3p, hsa-miR-6748-3p, hsa-miR-145-5p, hsa-miR-4686, hsa-miR-4478, hsa-miR-194-3p, hsa-miR-3171, hsa-miR-4768-3p, hsa-miR-4690-3p, hsa-miR-4533, hsa-miR-6787-3p, hsa-miR-627-5p, hsa-miR-3926, hsa-miR-371a-5p, hsa-miR-5009-3p, hsa-miR-4536-5p, hsa-miR-661, hsa-miR-139-5p, hsa-miR-7973, hsa-miR-6891-5p, hsa-miR-518a-5p, hsa-miR-548h-5p, hsa-miR-378j, hsa-miR-365b-5p,
hsa-miR-5189-5p, hsa-miR-490-5p, hsa-miR-769-5p, hsa-miR-200b-3p, hsa-miR-193b-3p, hsa-miR-4653-5p, hsa-miR-500b-3p, hsa-miR-4684-5p, hsa-let-7i-5p, hsa-miR-1911-5p, hsa-miR-3942-5p, hsa-miR-6511a-5p, hsa-miR-496, hsa-miR-2115-3p, hsa-miR-6828-3p, hsa-miR-942-5p, hsa-miR-616-5p, hsa-miR-7106-5p, hsa-miR-489-3p, hsa-miR-5590-3p, hsa-miR-6807-5p, hsa-miR-576-5p, hsa-miR-208a-5p, hsa-miR-3929, hsa-miR-143-5p,
hsa-miR-4537, hsa-miR-873-3p, hsa-miR-301b-5p, hsa-miR-188-3p, hsa-miR-4469, hsa-miR-142-3p, hsa-miR-548ap-3p, hsa-miR-6718-5p, hsa-miR-23b-5p, hsa-miR-7114-5p, hsa-miR-2392, hsa-miR-337-5p, hsa-miR-124-3p, hsa-miR-3187-3p, hsa-miR-548ah-3p, hsa-miR-381-3p, hsa-miR-19b-2-5p, hsa-miR-6747-3p, hsa-miR-629-5p, hsa-miR-548ab, hsa-miR-149-3p, hsa-miR-552-5p, hsa-miR-4279, hsa-miR-196a-3p, hsa-miR-4722-3p,
hsa-miR-548aa, hsa-let-7c-3p, hsa-miR-885-3p, hsa-miR-7162-5p, hsa-miR-181a-2-3p, hsa-miR-4667-3p, hsa-miR-6720-3p, hsa-miR-4725-3p, hsa-miR-3672, hsa-miR-6818-5p, hsa-miR-6842-5p, hsa-miR-548ak, hsa-miR-4723-3p, hsa-miR-203b-5p, hsa-miR-365a-3p, hsa-miR-4499, hsa-miR-6778-5p, hsa-miR-8067, hsa-miR-3192-5p, hsa-miR-4427, hsa-miR-6744-3p, hsa-miR-4271, hsa-miR-6816-5p, hsa-miR-513a-3p, hsa-miR-4434,
hsa-miR-651-5p, hsa-miR-6130, hsa-miR-4691-3p, hsa-miR-6780b-5p, hsa-miR-513b-5p, hsa-miR-5011-5p, hsa-miR-3675-3p, hsa-miR-129-5p, hsa-miR-4457, hsa-miR-6790-5p, hsa-miR-6832-5p, hsa-miR-548ad-5p, hsa-miR-5193, hsa-miR-522-5p, hsa-miR-3202, hsa-miR-4726-3p, hsa-miR-214-5p, hsa-miR-3145-3p, hsa-miR-448, hsa-miR-1273h-5p, hsa-let-7d-5p, hsa-miR-1255b-5p, hsa-miR-6499-5p, hsa-miR-363-5p, hsa-miR-192-5p,
hsa-miR-4673, hsa-miR-939-3p, hsa-miR-2467-3p, hsa-miR-1287-3p, hsa-miR-3152-5p, hsa-miR-6888-3p, hsa-miR-4435, hsa-miR-8081, hsa-miR-3943, hsa-miR-6761-5p, hsa-miR-1224-3p, hsa-miR-6818-3p, hsa-miR-520a-5p, hsa-miR-4732-5p, hsa-miR-4287, hsa-miR-7856-5p, hsa-miR-3942-3p, hsa-miR-562, hsa-miR-377-3p, hsa-miR-6785-5p, hsa-miR-4758-5p, hsa-miR-505-3p, hsa-miR-18b-3p, hsa-miR-4650-5p, hsa-miR-488-5p,
hsa-miR-6809-5p, hsa-miR-4524b-3p, hsa-miR-1321, hsa-miR-499b-3p, hsa-miR-4772-3p, hsa-miR-631, hsa-miR-6728-5p, hsa-miR-6852-5p, hsa-miR-8068, hsa-miR-548ap-5p, hsa-miR-548ax, hsa-miR-200c-3p, hsa-miR-5002-3p, hsa-miR-4641, hsa-miR-6756-5p, hsa-miR-183-5p, hsa-miR-6867-5p, hsa-miR-181a-5p, hsa-miR-205-5p, hsa-miR-590-5p, hsa-miR-329-3p, hsa-miR-429, hsa-miR-485-5p, hsa-miR-7152-5p, hsa-miR-3714,
hsa-miR-125b-2-3p, hsa-miR-651-3p, hsa-miR-4433b-3p, hsa-miR-4480, hsa-miR-4789-5p, hsa-miR-6857-3p, hsa-miR-4654, hsa-miR-4500, hsa-miR-3666, hsa-miR-548b-5p, hsa-miR-6736-5p, hsa-miR-617, hsa-miR-4487, hsa-miR-1292-3p, hsa-miR-203a-3p, hsa-miR-1233-3p, hsa-miR-4463, hsa-miR-6860, hsa-miR-503-5p, hsa-miR-6771-3p, hsa-miR-513c-3p, hsa-miR-6732-5p, hsa-miR-665, hsa-miR-6851-5p, hsa-miR-548ar-3p,
hsa-miR-548ae-3p, hsa-miR-518f-5p, hsa-miR-619-3p, hsa-miR-92b-3p, hsa-miR-4712-5p, hsa-miR-509-3-5p, hsa-miR-8059, hsa-miR-1225-3p, hsa-miR-520d-5p, hsa-miR-8071, hsa-miR-7113-3p, hsa-miR-7113-5p, hsa-miR-4682, hsa-miR-6893-5p, hsa-miR-335-5p, hsa-miR-655-3p, hsa-miR-6791-3p, hsa-miR-610, hsa-miR-6808-3p, hsa-miR-6780a-5p, hsa-miR-6859-5p, hsa-miR-4699-3p, hsa-miR-96-5p, hsa-miR-524-5p, hsa-miR-24-3p,
hsa-miR-6745, hsa-miR-4698, hsa-miR-3183, hsa-miR-98-5p, hsa-miR-150-5p, hsa-miR-181c-3p, hsa-miR-5688, hsa-miR-3606-3p, hsa-miR-769-3p, hsa-miR-4494, hsa-miR-4643, hsa-miR-924, hsa-miR-204-5p, hsa-miR-3160-3p, hsa-miR-889-3p, hsa-miR-6882-5p, hsa-miR-10b-5p, hsa-miR-6853-5p, hsa-miR-2682-3p, hsa-miR-548ai, hsa-miR-218-5p, hsa-let-7e-5p, hsa-miR-1914-3p, hsa-miR-4426, hsa-miR-1293,
hsa-miR-423-5p, hsa-miR-5088-3p, hsa-miR-642a-3p, hsa-miR-6856-5p, hsa-miR-3143, hsa-miR-4801, hsa-miR-6508-5p, hsa-miR-558, hsa-miR-3196, hsa-miR-5196-5p, hsa-miR-377-5p, hsa-miR-337-3p, hsa-miR-3140-5p, hsa-miR-6884-5p, hsa-miR-4524a-5p, hsa-miR-764, hsa-miR-98-3p, hsa-miR-145-3p, hsa-miR-5690, hsa-miR-7161-5p, hsa-miR-3689a-3p, hsa-miR-518e-5p, hsa-miR-6792-5p, hsa-miR-574-5p, hsa-miR-4789-3p,
hsa-let-7f-5p, hsa-miR-3616-5p, hsa-miR-211-3p, hsa-miR-532-3p, hsa-miR-4446-5p, hsa-miR-2278, hsa-miR-369-3p, hsa-miR-6741-5p, hsa-miR-3921, hsa-miR-93-5p, hsa-miR-211-5p, hsa-miR-425-5p, hsa-miR-365a-5p, hsa-miR-4798-5p, hsa-miR-548e-3p, hsa-miR-1285-3p, hsa-miR-6776-5p, hsa-miR-4695-3p, hsa-miR-539-5p, hsa-miR-646, hsa-miR-34b-3p, hsa-miR-3136-3p, hsa-miR-181b-2-3p, hsa-miR-2054, hsa-miR-3609,
hsa-miR-302c-5p, hsa-miR-4662b, hsa-miR-323a-3p, hsa-miR-1910-3p, hsa-miR-15b-5p, hsa-miR-374a-5p, hsa-miR-4645-5p, hsa-miR-4316, hsa-miR-4750-5p, hsa-miR-561-5p, hsa-miR-193a-3p, hsa-miR-548a-5p, hsa-miR-221-5p, hsa-miR-21-5p, hsa-miR-199a-5p, hsa-miR-1470, hsa-miR-548aq-3p, hsa-miR-6748-5p, hsa-miR-519b-5p, hsa-miR-1228-3p, hsa-miR-5700, hsa-miR-6797-5p, hsa-miR-548y, hsa-miR-1262, hsa-miR-487a-5p,
hsa-miR-1193, hsa-miR-302f, hsa-miR-144-3p, hsa-miR-887-5p, hsa-miR-653-3p, hsa-miR-33a-5p, hsa-miR-8053, hsa-miR-449b-3p, hsa-miR-130b-5p, hsa-let-7g-5p, hsa-miR-5000-5p, hsa-miR-4711-3p, hsa-miR-519a-3p, hsa-miR-454-3p, hsa-miR-623, hsa-miR-195-5p, hsa-miR-379-5p, hsa-miR-5693, hsa-miR-362-3p, hsa-miR-451a, hsa-miR-605-3p, hsa-miR-3180-3p, hsa-miR-519d-3p, hsa-miR-130b-3p, hsa-miR-3529-5p,
hsa-miR-504-3p, hsa-miR-410-3p, hsa-miR-520c-5p, hsa-miR-5692c, hsa-miR-4668-5p, hsa-miR-767-3p, hsa-miR-30c-1-3p, hsa-miR-4259, hsa-miR-4744, hsa-miR-497-5p, hsa-miR-6890-3p, hsa-miR-3160-5p, hsa-let-7c-5p, hsa-miR-2276-5p, hsa-miR-30b-3p, hsa-miR-4428, hsa-miR-548ba, hsa-miR-1282, hsa-miR-3156-3p, hsa-miR-5703, hsa-miR-186-5p, hsa-miR-548ao-5p, hsa-miR-29a-5p, hsa-miR-4662a-3p, hsa-miR-3614-5p,
hsa-miR-6840-3p, hsa-miR-6873-5p, hsa-miR-4796-3p, hsa-miR-4753-3p, hsa-miR-8088, hsa-miR-2681-5p, hsa-miR-6772-5p, hsa-miR-548aj-3p, hsa-miR-6880-5p, hsa-miR-186-3p, hsa-miR-4460, hsa-miR-4649-3p, hsa-miR-759, hsa-miR-4701-3p, hsa-miR-5186, hsa-miR-6749-3p, hsa-miR-512-5p, hsa-miR-3658, hsa-miR-6760-5p, hsa-miR-4471, hsa-miR-4483, hsa-miR-192-3p, hsa-miR-324-5p, hsa-miR-320a-3p, hsa-miR-449a,
hsa-miR-19b-1-5p, hsa-miR-7977, hsa-miR-6827-3p, hsa-miR-514b-3p, hsa-miR-3613-3p, hsa-miR-140-3p, hsa-miR-6740-5p, hsa-miR-4756-3p, hsa-miR-4295, hsa-miR-1304-3p, hsa-miR-1245a, hsa-miR-6826-3p, hsa-miR-6783-3p, hsa-miR-1238-5p, hsa-miR-526b-5p, hsa-miR-518d-5p, hsa-miR-4420, hsa-miR-548d-3p, hsa-miR-7110-5p, hsa-miR-190a-3p, hsa-miR-7157-5p, hsa-miR-638, hsa-miR-215-5p, hsa-miR-202-3p, hsa-miR-323a-5p,
hsa-miR-5680, hsa-miR-4635, hsa-miR-4773, hsa-miR-3689c, hsa-miR-1294, hsa-miR-6834-3p, hsa-miR-5586-3p, hsa-miR-770-5p, hsa-miR-5697, hsa-miR-3120-5p, hsa-miR-372-5p, hsa-miR-4776-3p, hsa-miR-6781-3p, hsa-miR-4731-3p, hsa-miR-198, hsa-miR-940, hsa-miR-3120-3p, hsa-miR-6511b-5p, hsa-miR-6752-5p, hsa-miR-6778-3p, hsa-miR-548s, hsa-miR-6754-5p, hsa-miR-106b-5p, hsa-miR-4774-3p, hsa-miR-548at-5p,
hsa-miR-29b-1-5p, hsa-miR-3127-3p, hsa-miR-548au-5p, hsa-miR-3688-5p, hsa-miR-6717-5p, hsa-miR-7110-3p, hsa-miR-2116-3p, hsa-miR-5580-3p, hsa-miR-548am-5p, hsa-miR-1307-3p, hsa-miR-152-3p, hsa-miR-202-5p, hsa-miR-421, hsa-miR-4477a, hsa-miR-4510, hsa-miR-548ac, hsa-miR-424-5p, hsa-miR-6849-3p, hsa-miR-3677-3p, hsa-miR-3178, hsa-miR-200a-3p, hsa-miR-6844, hsa-miR-146a-5p, hsa-miR-26a-5p, hsa-miR-519c-3p,
hsa-miR-4323, hsa-miR-6779-5p, hsa-miR-6821-3p, hsa-miR-6795-3p, hsa-miR-20b-5p, hsa-miR-4650-3p, hsa-miR-208b-5p, hsa-miR-376c-3p, hsa-miR-6894-3p, hsa-miR-219b-3p, hsa-miR-4458, hsa-miR-548k, hsa-miR-660-3p, hsa-miR-4663, hsa-miR-5194, hsa-miR-127-5p, hsa-miR-519b-3p, hsa-miR-6741-3p, hsa-miR-3191-5p, hsa-miR-4797-5p, hsa-miR-4529-5p, hsa-miR-4257, hsa-miR-4310, hsa-miR-148a-3p, hsa-miR-6514-5p,
hsa-miR-146a-3p, hsa-miR-1303
